hsa-miR-6809-3p
Homo sapiens, DIANA-TarBase v9

Targets supported by HITS-CLIP (39):
NRBP1, EIF4G2, PNLIPRP1, GOLGB1, RIOK1, SUPT16H, IK, COL1A1, CSRNP1, SPTBN1, RAPGEF5, FOXP4, FNDC3B, CPD, RANBP2, ROR1, VTI1A, PITPNM2, NAT10, SRPK1, PKHD1, NHSL3, RAD23B, MTURN, NSUN2,
SNAP23, LMNB2, CWC27, CDC42EP4, ERC1, SOD2, RPL38, GTF2H1, ZNF608, APLP2, MYO9B, PCLO, NT5DC1, DSG2
